Organism: Homo sapiens
Source: Harmonizome dataset Pathway Commons Protein-Protein Interactions
Set type: interacting protein
Association: protein-protein associations from low-throughput or high-throughput protein-protein interaction data
Measurement: association by data aggregation

Genes (2):
- FKBP4 (FKBP prolyl isomerase 4)
- UBE2N (ubiquitin conjugating enzyme E2 N)

Gene list: SARDH
sarcosine dehydrogenase. This gene encodes an enzyme localized to the mitochondrial matrix which catalyzes the oxidative demethylation of sarcosine. This enzyme is distinct from another mitochondrial matrix enzyme, dimethylglycine dehydrogenase, which catalyzes a reaction resulting in the formation of sarcosine. Mutations in this gene are associated with sarcosinemia. Alternatively spliced transcript variants have been described. [provided by RefSeq, Oct 2008] (NCBI Entrez Gene Database, 1757)
Link: http://www.ncbi.nlm.nih.gov/gene/1757
